# ADP catabolic process

Organism: Canis lupus familiaris
Source: Gene Ontology annotations
Aspect: biological process
Evidence codes: IEA electronic annotation

The chemical reactions and pathways resulting in the breakdown of ADP, adenosine 5'-diphosphate.

Genes annotated directly (2):
- ENTPD1 (ectonucleoside triphosphate diphosphohydrolase 1): involved in, IEA
- NT5E (5'-nucleotidase ecto): involved in, IEA

Further genes annotated to more specific terms (69):
- HK2 (hexokinase 2)
- PFKM (phosphofructokinase, muscle)
- A0A8I3QBL2
- A0A8I3S562
- ENO3 (enolase 3)
- A0A8I3NSX3
- A0A8I3N486
- A0A8I3MNX6
- A0A8I3RTT0
- A0A8I3MEA4
- A0A8I3N362
- A0A8I3ML02
- A0A8I3Q7R7
- A0A8I3P771
- UCP2 (uncoupling protein 2)
- GAPDH (glyceraldehyde-3-phosphate dehydrogenase)
- A0A8I3N1E7
- TPI1 (triosephosphate isomerase 1)
- A0A8I3PZE8
- PFKP (phosphofructokinase, platelet)
- A0A8I3P2H8
- BPGM (bisphosphoglycerate mutase)
- LOC102154094 (glyceraldehyde-3-phosphate dehydrogenase-like)
- LOC106558132 (glyceraldehyde-3-phosphate dehydrogenase-like)
- PGAM2 (phosphoglycerate mutase 2)
- PGK1 (phosphoglycerate kinase 1)
- HKDC1 (hexokinase domain containing 1)
- HK1 (hexokinase 1)
- ADPGK (ADP dependent glucokinase)
- LOC106560188 (glyceraldehyde-3-phosphate dehydrogenase-like)
- LOC100683724 (glyceraldehyde-3-phosphate dehydrogenase-like)
- A0A8I3PHH5
- GCK (glucokinase)
- LOC477441 (glyceraldehyde-3-phosphate dehydrogenase-like)
- LOC119877479 (glyceraldehyde-3-phosphate dehydrogenase)
- A0A8I3QPR4
- PGAM1 (phosphoglycerate mutase 1)
- LOC100688969 (glyceraldehyde-3-phosphate dehydrogenase-like)
- A0A8I3S0H7
- ENO2 (enolase 2)
- A0A8I3P4M1
- A0A8I3S9R2
- A0A8I3N6A4
- GPI (glucose-6-phosphate isomerase)
- ALDOA (aldolase, fructose-bisphosphate A)
- LOC102151775 (glyceraldehyde-3-phosphate dehydrogenase-like)
- A0A8I3RUK5
- GAPDHS (glyceraldehyde-3-phosphate dehydrogenase, spermatogenic)
- A0A8I3PS87
- A0A8I3P8S6
- A0A8I3NBV4
- A0A8I3N5H2
- A0A8I3PH64
- A0A8I3P6L0
- LOC481849 (glyceraldehyde-3-phosphate dehydrogenase-like)
- HK3 (hexokinase 3)
- ALDOC (aldolase, fructose-bisphosphate C)
- PGK2 (phosphoglycerate kinase 2)
- LOC106558049 (glyceraldehyde-3-phosphate dehydrogenase-like)
- A0A8I3NQC7
- ENO1 (enolase 1)
- ENO4 (enolase 4)
- ALDOB (aldolase, fructose-bisphosphate B)
- A0A8I3P8C1
- PKM (pyruvate kinase M1/2)
- A0A8I3P3Q2
- PFKL (phosphofructokinase, liver type)
- A0A8I3MN01
- PKLR (pyruvate kinase L/R)

Identifier: GO:0046032
Synonyms: ADP breakdown; ADP catabolism; ADP degradation
Parent terms: is a purine ribonucleotide catabolic process; is a purine ribonucleoside diphosphate catabolic process; is a ADP metabolic process
Child terms with annotated genes: glycolytic process (69)
